# transcription by RNA polymerase II (GO:0006366)

Organism: Drosophila melanogaster
Source: FlyEnrichr library GO Biological Process GeneRIF
Set type: genes linked to the term through PubMed papers that mention both

Genes (11):
- Ubx (Ultrabithorax)
- atms (antimeros)
- pnt (pointed)
- nej (nejire)
- 192347
- His2Av (Histone H2A variant)
- Hsp70Aa (Heat shock protein 70 Aa)
- aop (anterior open)
- piwi (P-element induced wimpy testis)
- abd-A (abdominal A)
- M1BP (Motif 1 Binding Protein)
